GO0003183 mitral valve morphogenesis
Mus musculus, miEAA, miRWalk GO mature

microRNAs (6):
- mmu-miR-122-5p
- mmu-miR-301b-3p
- mmu-miR-30e-5p
- mmu-miR-340-5p
- mmu-miR-34b-5p
- mmu-miR-362-5p
